Disease: teratoma
Species: Homo sapiens
Database: Rat Genome Database disease ontology annotations
Description: A germ cell and embryonal cancer that is an encapsulated tumor with tissue or organ components resembling normal derivatives of all three germ layers.
Identifier: DOID:3307
Synonyms: dysembryoma; dysembryomas; teratoid tumor; teratoid tumors; teratomas
Parent terms: is a germ cell and embryonal cancer
Child terms with annotated genes: atypical teratoid rhabdoid tumor (4); malignant teratoma (2); mature teratoma (6); Testicular Teratoma (1)
Evidence codes: IAGP association of genotype and phenotype; IDA direct assay; IEP expression pattern; ISO sequence orthology

Genes annotated directly (17):
- BAX (BCL2 associated X, apoptosis regulator): disease progression, IEP PMID:17390059
- CRIPTO (cripto, EGF-CFC family member): treatment, ISO PMID:20641036
- CTNNB1 (catenin beta 1): IAGP from ClinVar PMID:25741868; IEP PMID:16822086
- H19 (H19 imprinted maternally expressed transcript): IDA PMID:10521301
- IKZF1 (IKAROS family zinc finger 1): IAGP from ClinVar PMID:28492532
- KRAS (KRas proto-oncogene, GTPase): IAGP from ClinVar PMID:31289513
- NANOG (Nanog homeobox): severity, ISO PMID:20817694
- NME1 (NME/NM23 nucleoside diphosphate kinase 1): IAGP PMID:7518576
- NME2 (NME/NM23 nucleoside diphosphate kinase 2): IAGP PMID:7518576
- PGM1 (phosphoglucomutase 1): IAGP PMID:5259759
- PGM3 (phosphoglucomutase 3): IAGP PMID:5259759
- PTPRB (protein tyrosine phosphatase receptor type B): ISO PMID:23575676
- SETBP1 (SET binding protein 1): IAGP from ClinVar PMID:25741868
- TERT (telomerase reverse transcriptase): IEP PMID:12168080
- TRRAP (transformation/transcription domain associated protein): IAGP from ClinVar PMID:25741868
- TYMP (thymidine phosphorylase): IEP PMID:10886088
- WNT2B (Wnt family member 2B): IEP PMID:16822086

Genes annotated directly: IAGP from ClinVar (20):
AFF1, ARHGEF10L, CHD2, CREB3L1, CREBBP, DDX6, ERBB4, ETNK1, FLT4, IDH2, KDR, LATS1, PABPC1, POLQ, RABEP1, SETD2, SLC45A3, SND1, SSX1, SUZ12

Further genes annotated to more specific terms (11):
- EP300 (EP300 lysine acetyltransferase)
- FOXO3 (forkhead box O3)
- GPC3 (glypican 3)
- LRP2 (LDL receptor related protein 2)
- MAX (MYC associated transcriptional regulator X)
- MED12 (mediator complex subunit 12)
- NRAS (NRAS proto-oncogene, GTPase)
- NSD1 (nuclear receptor binding SET domain protein 1)
- PIK3CA (phosphatidylinositol-4,5-bisphosphate 3-kinase catalytic subunit alpha)
- PITX2 (paired like homeodomain 2)
- SMARCB1 (SWI/SNF related BAF chromatin remodeling complex subunit B1)
